Organism: Homo sapiens
Source: ChEA3 tissue library, breast
Content: genes co-expressed with the factor in samples of this tissue

Co-expressed genes (300):
CCDC85B, UBTD1, PPP1R14B, SMIM29, FTSJ1, DOHH, C19orf53, CCDC124, RPS6KA4, SSNA1, EMC6, EIF6, CIAO2B, ATAD3A, BCL2L12, PRPF31, IFRD2, MYDGF, MRPL34, HPCAL1, NDUFB7, UBE2M, RUVBL2, PIN1, PFN1,
LGALS1, PFDN2, ZNF593, ACOT7, SNAPC2, HSPBP1, MRPL23, TMED1, ARL6IP4, AURKAIP1, CUTA, UROD, DNTTIP1, NOSIP, FOSL1, SAC3D1, FAM174C, SLX9, MRPL4, SLC16A3, ALYREF, CLTA, PFDN6, EXOSC5, MRPL12,
FARSA, CAVIN3, PSMD13, MTLN, JOSD2, EIF5A, TSPO, CHCHD6, CLIC1, DTYMK, TSR3, WDR18, ARL2, MVB12A, STK32C, TBCB, BRMS1, ADPRS, NPM3, MRPL54, HOMER3, ZNF787, CLPP, PGLS, FKBP2,
NT5C, SNRPB, NELFE, TMEM160, ARHGDIA, ADRM1, ELP6, MZT2B, ZNF511, GSTO1, HRAS, SIRT6, BYSL, MED27, C19orf33, SNRPC, MAD1L1, AC002398.9, BABAM1, S100A6, RPS19BP1, SURF2, GALE, WDR46, ARMC6,
GTF2F1, SDF2L1, PLIN3, RAB34, CCDC86, FPGS, S100A3, CUEDC2, STX10, NUDC, ADISSP, BAX, ECSIT, RNH1, PPIH, YIF1A, AIP, TOMM6, TSSC4, EBNA1BP2, EIF3I, C11orf68, KEAP1, TNFRSF12A, POLD2,
SNRPD2, PFKP, GSS, RRP9, NAA38, PUSL1, COX8A, DCTN3, TUBB6, DNPH1, MANF, SPINDOC, TOMM40, TPRA1, PDCD5, MRPL17, CAPG, NCLN, MAP2K2, CDC20, PFDN1, TOMM34, CBR1, DVL1, GADD45GIP1,
PSMB6, SCAND1, RRP36, AURKB, UXT, COPE, MRPS24, AP2S1, COPRS, C6orf47, THOP1, MANBAL, TUBB2A, YDJC, NUDT22, TBCC, DCUN1D5, TMEM147, SGTA, CDC34, BANF1, TMEM256, CREB3, MUS81, CCDC71,
HMGA1, ITPA, FIBP, PIH1D1, FKBPL, EDF1, NDUFB8, POC1A, EMP3, PPP2R5D, LMNB2, CDC42EP2, RAD23A, MRPL43, NAA80, PPAN, ERCC1, MTFP1, ERI3, C1orf122, ZNHIT2, WDR1, SPATC1L, MRPL16, SH3GL1,
PES1, THOC6, LAS1L, ALKBH7, UBE2C, MIF, ATP5F1D, C11orf98, COMMD5, NFKBIE, ENDOG, RPL36, SYDE1, NDUFB11, RNASEH2A, NDUFAF8, MRPL28, CYC1, ADORA2B, MRPS12, LSM10, ROMO1, DKK1, SNRPA, AATF,
ZFPL1, PTTG1, OVCA2, UBL5, TMEM14C, MICOS13, UQCRC1, MRPS26, NR1H2, TMSB10, MRPL14, DCPS, GAR1, PPP1R18, NDUFA8, CD320, BCL2L1, PSMB7, KTI12, NELFB, ERCC2, DUS2, NDUFA13, EFHD2, DNAJC9,
CHST7, DPM3, CH17-13I23.3, CLMB, MRPL55, THOC3, PGAM1, LRRC42, SHISA4, PSMC3, RALY, EXT1, RPS15, MRPL18, NICOL1, PAFAH1B3, UROS, MRM3, HARS1, HMBS, ACOT8, EXOSC7, PPP1R35, ARHGEF18, PORCN,
PRADC1, CLTB, SEC61B, NDUFS5, NAA10, LONP1, ABHD8, CTU2, PGM1, MRPS2, RPL8, RP3-461F17.3, AKT1S1, RTL8C, IER3, RP11-977G19.10, PELO, FZD2, POLR2L, TK1, NAA20, CCNQ, FADD, IGKV1OR-2, MPG

Transcription factor: DRAP1 (DR1 associated protein 1)
